Organism: Homo sapiens
Source: ChEA3 tissue library, adipose
Content: genes co-expressed with the factor in samples of this tissue

Co-expressed genes (300):
RP11-539G18.1, RP11-22B10.3, RP11-627K11.3, RP11-568K15.2, DDX3P2, RP11-256K9.1, MTCYBP2, AC016831.3, RP1-308E4.1, USF1P1, COQ10BP2, SPHAR, MTCO1P29, RP11-415D17.1, RP4-744I24.4, CEACAMP2, MTND1P34, CTD-2593A12.3, RP11-548K12.2, TAS2R39, GOT2P1, RPL23AP40, RP4-669B10.6, RP11-852E15.1, TRAPPC2P2,
RP11-91K8.2, RP4-800M22.4, RP11-307I2.1, SSXP10, RP11-635N19.2, RP11-58O3.1, RBISP2, RP3-525L6.2, RP11-329J18.4, RP11-360D2.1, CTD-3145H4.1, RP11-670E13.3, RP11-305E17.4, RP11-337A23.5, ARL5AP2, CH507-152C13.4, PIRT, MTND5P5, RP11-754I20.3, PTP4A1P1, CTC-498M16.3, AC073150.6, RP11-553D4.2, BTBD10P2, RP11-72B4.2,
AC000041.8, CTD-3193K9.1, AC083822.2, ZBTB8OSP1, RP11-651P23.2, RP11-449H3.2, RP11-449L13.2, RPL17P19, RP11-129B9.2, RP11-480D4.4, CTD-2553L13.7, RP11-1109M24.7, FDPSP2, ZNF726, EXOC7P1, TRIM60P19, RP11-311B14.1, GS1-124K5.9, HIGD1AP8, AC079781.8, GS1-531I17.2, RP11-541E12.1, RPL32P26, RP11-289A15.1, PTP4A1P3,
IGHVII-28-2, OR52I1, RP11-27M5.1, RP11-386M24.1, RP11-445J14.1, RP11-677M14.6, MTND4P16, USP9YP14, NDUFA8P1, HIGD1AP16, OR2A15P, CTB-152G17.5, RP11-59D5__B.3, RP11-108K3.5, AC006461.2, RP11-697H10.1, HMGN2P30, TRAJ31, RP11-474L11.5, CTD-2560C21.1, RPSAP63, RP11-434H6.2, PDCL3P6, RP4-717I23.2, YY1P1,
RPL29P12, RPL31P52, HLA-T, HMGB3P14, RP11-708L7.7, YWHAQP6, TRPS1, AMZ2P2, OR52H1, RFTN1P1, AC093826.1, RP11-529J17.1, OR2A14, RP11-210H10__A.1, OR1K1, CYCSP40, RP11-602M11.4, RBMXL3, SLC25A6P3, AC140725.7, RP11-74D7.1, RP11-94P14.1, OR2A5, CYP4A44P, EMBP1,
RGS17P1, RP11-457M11.6, ENPP7P8, CTD-2272D18.2, BRCC3P1, CEACAMP1, REC114, RP11-718B12.5, RP11-157L3.9, PKNOX2, MTCO2P27, RP11-139F4.2, TMEM210, CTD-2193P3.1, RPL12P20, GLRA1, KRT26, CTD-2037K23.1, RPL32P34, FOXD4L4, ARR3, AP000866.1, RP11-358D17.1, RP11-428I12.1, RP11-793H13.12,
RP3-472M2.2, PPIAP30, RP13-13A3.1, GJD4, LRRC10, RP11-392O18.2, RP11-428G5.7, RP11-64D22.1, CTD-2301A4.3, STH, RPSAP40, DPY19L2P4, FAM217A, AL049758.2, AC090286.2, CDSN, RP11-321E8.8, ITM2BP1, ATP13A5, RP11-2J18.1, BMP2KL, CRIPTOP6, PRB1, RP11-82O19.2, AC087762.1,
RP11-102M11.1, PAPOLB, RP11-152F13.10, AL590762.11, RP11-454P7.1, OR5C1, ENO1P3, CTD-2540L5.9, AC013429.5, BNIP3P4, RP11-462B18.1, LDHAL6A, RPL7P15, GARS1P1, RP11-56B16.1, DEFB108B, AC107081.1, RBM22P3, AC016894.1, OR7M1P, RP5-1115A15.2, RNGTTP1, RP11-792A8.1, NPY6RP, RP11-41L14.1,
ETF1P1, RP11-665C16.1, AC009238.6, SULT1C5P, NECTIN4-AS1, ENPP6, RP1-20N2.7, RPL23AP66, RP11-227G15.6, RP11-144O23.22, PPIAP19, RPL30P2, RPL6P30, CGA, PSG11, RP11-271C24.3, RP11-417B4.3, RP4-603I14.3, TAF9BP1, CCDC172, RP11-568G11.5, SPDYE7P, AC013439.4, RP11-117N2.2, YBX1P3,
AC004945.1, KLF4P1, HSPE1P8, TPRKBP2, AC002400.1, CSMD3, RPL7P26, AGGF1P8, CH17-248H7.3, RPL36AP33, C2CD4D, RBM17P1, AC019070.1, RPL9P3, CTD-2224J9.7, PACRG, AC007677.2, RNF138P1, CTC-209L16.1, TAS2R18P, RP4-635A23.3, CTC-398G3.1, CICP19, PHB1P19, TOP1P1,
OR7E128P, ATP5PBP1, TACR2, RP11-453E17.4, AL928654.7, MRPL42P6, RPL7P49, RP1-223H12.5, RP11-15J10.9, RPS26P28, SUB1P4, HMGN1P8, OR7E46P, RP11-91J3.1, FAT1P1, GJB7, MTND4P32, RP3-408N23.4, SLC2A3P2, MAGEB10, FUT2BP, GAPDHP61, BNIP3P25, POLR2KP1, RP11-232D9.2,
IGBP1P1, RP11-460N20.3, VSX1, PBX2P1, CNGB3, POU5F1B, KPNA7, LAMTOR3P2, MTCO3P21, RP11-214J9.1, RAD51B, PRSS37, TM4SF20, CLEC19A, RP11-123C21.2, CYP4Z1, RPL12P44, FRG2C, METTL21AP1, RP11-214K3.5, GAPDHP16, BNIP3P42, RP13-638C3.6, AGRP, KRT18P62

Transcription factor: MEIS2 (Meis homeobox 2)
